interstitial extravillous trophoblast, placenta
Homo sapiens, Human Reference Atlas ASCT+B tables

Located in: basal plate
Organ: placenta
References: https://doi.org/10.1016/0198-8859(93)90138-Q; https://doi.org/10.1016/j.jim.2003.03.001; https://doi.org/10.1053/plac.2000.0559; https://doi.org/10.1095/biolreprod.106.055244; PMID:8804361

Gene markers (4):
HLA-G, KRT7, MCAM, PLAC8
